Organism: Caenorhabditis elegans
Source: Gene Ontology annotations
Aspect: cellular component
Evidence codes: IBA biological aspect of ancestor; IDA direct assay

Genes annotated directly (7):
- erm-1 (Moesin/ezrin/radixin homolog 1): located in, IDA (part of intestinal cell) PMID:15063180
- ifb-2 (Intermediate filament protein ifb-2): located in, IDA PMID:14729475
- insc-1 (Protein inscuteable homologue C-terminal domain-containing protein): is active in, IBA
- let-767 (Very-long-chain 3-oxooacyl-coA reductase let-767): located in, IDA PMID:18390550
- mtm-1 (Phosphatidylinositol-3,5-bisphosphate 3-phosphatase mtm-1): located in, IDA PMID:21490059
- par-3 (PDZ domain-containing protein;Partitioning defective protein 3): located in, IDA (part of seam cell) PMID:27506200
- rab-8 (Ras-related protein Rab-8A): located in, IDA (part of intestinal cell) PMID:17597763

GO term: apical cortex
The region that lies just beneath the plasma membrane on the apical edge of a cell.
Identifier: GO:0045179
Parent terms: is a cell cortex region
